# hsa-miR-3614-5p

Organism: Homo sapiens
Source: Harmonizome dataset TargetScan Predicted Conserved microRNA Targets
Set type: microRNA
Association: target gene-microRNA associations predicted using conserved miRNA seed sequences
Measurement: association by computational motif search

Genes (317):
ANKRD37, PITPNA, GARIN1A, TCIM, DCP1A, PURA, SLC10A2, RAB1A, ANKRD49, MAB21L2, NCAM1, OXA1L, SAP130, PNN, SGTB, NUS1, CASP3, FAHD1, SP8, BCL9, TRAF3, SYNGR1, DNAJB8, VANGL2, CLLU1,
SLC5A9, PHF21A, ETV6, PCP4L1, SYN3, CNOT2, NRXN3, LHX2, RAB39B, NLRC5, NET1, ABCF2, MACF1, FBXL20, POU2F1, GPSM1, MTMR4, FUT9, RIMS1, PGM2L1, UBE2B, DCAF5, CCDC88A, UGDH, SBSPON,
ASXL2, ZMAT1, SLC27A4, KLLN, P2RX7, PGGT1B, IDH3A, AP3M1, PPP6R1, ECPAS, TBL1X, EML4, XKR6, SH2D1A, GP5, FOXJ3, TTC9, STX12, H3-3B, LRRTM2, SLC25A27, FAM167A, TIPRL, NRGN, FCSK,
NSD2, AXIN2, PITPNC1, PLXNA4, EMSY, YY1, C11orf24, PHF24, CRIM1, TAF4B, MAP2K4, GFPT2, TBC1D22B, SAMD12, LIMD1, ITPR2, PAFAH1B2, DESI2, LINC02915, WDHD1, WASF2, NR1I2, ADRB1, CD2AP, ELK1,
RHOBTB1, GRM5, TBL1XR1, FRMD4B, MYB, ARL11, MAD2L2, EIF5A2, JMY, CHMP4A, DOLPP1, CCDC86, TUSC3, MYH11, CELF1, ERN1, PTPDC1, GAP43, PCGF5, IRF2BP2, SHISA9, UBE2QL1, SLC41A1, TEX261, PABPC4L,
ZC2HC1C, SNX16, SRM, WNT4, MTHFD2, MAGT1, ESRP2, RAB38, NETO1, MEF2D, DNAAF5, PHACTR2, USP35, OSBP2, INSYN2A, B4GALNT1, SRSF1, COL8A2, SCAI, KDM6A, CTNNBIP1, MIA3, ANKRD52, ATG2A, EPN3,
LPP, EPHA5, E2F4, PAF1, ERAP1, PIP4K2C, PIM2, TSHZ2, TPPP3, HDAC1, ELAVL2, GATA2, MYRIP, CNTLN, FBRS, CEP164, PCBP2, THBS2, FAM171A1, PDZD7, H1-0, NIPBL, MTUS2, SERPINB6, NT5E,
VPS13A, ESYT1, ADAR, RAB3GAP2, SYVN1, BHLHE22, ALDH1A3, KLHL28, STIM1, ZFHX3, MAP2K3, CAMTA1, HAPSTR1, LASP1, NUFIP2, MDGA2, PTCHD1, SLC4A8, CBX6, PADI2, PSD4, NWD2, NOS1, CPSF7, LRP6,
NEXMIF, HDAC9, NUAK1, DEDD, TBX15, RAB11B, STN1, UBE4A, MTCL3, SLC25A39, GMEB2, KIF5C, TMEM179B, BACH1, INHBB, ETV3, STIM2, JAZF1, SLC12A5, NXN, IVD, TTC7A, HNRNPA2B1, CNKSR3, ALPK3,
HOMER1, EPHA3, NALF2, BAZ2A, STK24, KDM7A, ZCCHC17, NFIX, RALGPS1, CDH1, TLN1, TTC19, NDFIP1, SPEG, DPY19L3, PELI2, PITPNB, L1CAM, SZRD1, HIPK2, RIMOC1, DRAM1, HECA, RIMKLA, ZNF862,
KIAA0930, ARHGEF1, BTG1, KIFC2, RB1, FSTL1, MCFD2, SAMD4A, PPIP5K1, TRA2B, TNRC6B, CRAT, FAM120C, CCDC71L, USH1G, TRAF4, PRKCA, ST6GALNAC3, ZEB2, MPZ, NKTR, NOL4, NDST1, HTT, CACNA1B,
RICTOR, DCUN1D3, SERBP1, PAQR8, FASTKD2, SPRY3, MYO1D, TRIQK, CNNM4, SMAD5, CNOT6L, SLC26A7, GLIS3, PITPNM3, CREB1, LONRF2, PIRT, KLHL42, SBNO1, ABHD5, PEAK1, DGKB, RAB11FIP1, DESI1, TTC28,
MAPK1, SLC36A2, USP46, YIPF6, LUZP1, TFDP2, GSK3B, C1orf21, SIAH3, AQP2, IKZF2, PRDM16, DSTYK, CD84, RPS6KA3, CAMK2G, CBFA2T2

Link: http://www.targetscan.org/cgi-bin/targetscan/vert_70/targetscan.cgi?mirg=hsa-miR-3614-5p
